Organism: Mus musculus
Source: miEAA, GO Annotations indirect mature

microRNAs (70):
- mmu-let-7a-5p
- mmu-let-7b-5p
- mmu-let-7e-5p
- mmu-miR-101a-3p
- mmu-miR-101b-3p
- mmu-miR-10a-5p
- mmu-miR-10b-5p
- mmu-miR-1192
- mmu-miR-1195
- mmu-miR-1199-5p
- mmu-miR-122-5p
- mmu-miR-124-3p
- mmu-miR-125a-5p
- mmu-miR-125b-5p
- mmu-miR-144-3p
- mmu-miR-146a-5p
- mmu-miR-151-5p
- mmu-miR-182-5p
- mmu-miR-1964-5p
- mmu-miR-1a-3p
- mmu-miR-1b-5p
- mmu-miR-203-3p
- mmu-miR-26a-5p
- mmu-miR-27a-3p
- mmu-miR-290a-5p
- mmu-miR-292a-5p
- mmu-miR-3087-3p
- mmu-miR-3089-5p
- mmu-miR-3097-5p
- mmu-miR-3100-3p
- mmu-miR-3110-5p
- mmu-miR-329-3p
- mmu-miR-339-5p
- mmu-miR-3471
- mmu-miR-3473c
- mmu-miR-362-3p
- mmu-miR-377-3p
- mmu-miR-425-5p
- mmu-miR-466b-3p
- mmu-miR-466c-3p
- mmu-miR-466d-5p
- mmu-miR-466f-3p
- mmu-miR-466h-5p
- mmu-miR-466i-3p
- mmu-miR-466i-5p
- mmu-miR-466j
- mmu-miR-466k
- mmu-miR-466l-3p
- mmu-miR-466l-5p
- mmu-miR-466m-3p
- mmu-miR-466m-5p
- mmu-miR-466n-5p
- mmu-miR-466o-3p
- mmu-miR-466p-3p
- mmu-miR-466q
- mmu-miR-467f
- mmu-miR-487b-3p
- mmu-miR-495-3p
- mmu-miR-5125
- mmu-miR-5135
- mmu-miR-542-3p
- mmu-miR-5627-5p
- mmu-miR-669c-3p
- mmu-miR-669m-5p
- mmu-miR-690
- mmu-miR-7017-5p
- mmu-miR-706
- mmu-miR-804
- mmu-miR-883a-3p
- mmu-miR-883b-3p

microRNA set: positive regulation of macrophage activation (GO:0043032)
